# hereditary spastic paraplegia 88

Organism: Saccharomyces cerevisiae S288C
Source: Alliance of Genome Resources disease annotations
Evidence codes: IEA electronic annotation

A hereditary spastic paraplegia characterized by infantile or early childhood onset of lower limb spasticity that slowly progresses with variable severity that has material basis in heterozygous mutation in the KPNA3 gene on chromosome 13q14.2.

Associated genes (1):
- SRP1 (karyopherin alpha): implicated via orthology, IEA based on KPNA3 (Hsa)

Identifier: DOID:0070457
Synonyms: autosomal dominant spastic paraplegia 88; SPG88
Parent terms: is a autosomal dominant disease; is a hereditary spastic paraplegia
